# hsa-miR-1247-5p

Organism: Homo sapiens
Source: ENCORI (starBase), predicted sites supported by Argonaute CLIP-seq

Targets (287):
NAT14, MDM4, LDLRAP1, KDM6B, PLCXD1, KANSL3, NPC1, CTDSPL, ARHGEF12, SGSH, VPS25, IGF2BP1, SYNRG, DCP2, ANKRD27, MAPK9, EIF2S3, HAUS7, ELF4, SLC25A10, KMT5A, URM1, ATP6V0E2, UPF1, LBH,
DDOST, SNX25, FOXA1, TMEM184B, ZNF74, RNF103, AKAP8, KDSR, KCTD5, GIGYF1, OAZ2, MRM2, PHF21A, C1QTNF6, MAP2K7, IQSEC2, RAPGEF2, ZBTB46, PCNT, MYO1C, PCDH1, DNAJC5, TNRC6B, NTSR1, BRD4,
CHRAC1, ZBTB47, ADM2, AR, EFHD2, CNEP1R1, ARL6IP1, ACVR2B, RNGTT, SLC17A5, PPM1F, KMT2D, RFLNB, ICAM1, FOXK1, AC069288.1, MAP4K4, RBM19, GRK2, WDR76, C4orf46, TAOK3, ZNF512B, ZNF48, KLC1,
NCOR2, AC009133.6, ZDHHC8, PLCL2, SLC30A6, TNFRSF18, CARHSP1, PTTG1IP, WAC, CD274, STK4, PVR, DNASE2, DLG5, SELENON, NFIX, LARP4B, WDR45B, CUX1, PIK3C2A, IGF2, MBD3, SRSF8, PRRT2, CLUH,
FNBP1, MEAK7, SEC16A, ZNRF3, ADAM15, TOR4A, RARA, RTL10, ID3, FADS2, DNAJB12, CCDC117, PPARA, CNOT6L, ING5, WDR20, GIT2, LDLR, DCTPP1, RCC2, PTGFRN, KIDINS220, SPOCK2, NTRK2, KCTD15,
GLTP, RIMS4, PLEKHA1, PDPK1, ZNF101, LSM4, FGFR4, CYTH3, FAM20B, UBE2R2, TSPYL4, RNF26, FANCD2, SYNM, PLXNA1, FAM219A, C19orf12, UBE3C, FBXW11, PDXK, CTU2, CDV3, BBC3, CBL, RNF4,
VGLL4, LRATD2, LAMP1, PIGG, PCBD2, INPP5A, TM7SF2, CRY2, GPC1, EHD3, ARF6, SMAD2, BEND7, ZMIZ1, RELL1, CBFA2T3, GNAQ, RBM10, MAP2K2, STOM, SPECC1L, CREBZF, BLCAP, PKDCC, ZFYVE9,
GPSM1, SRF, WBP1L, KIF3C, GNPTAB, HSDL1, TWIST1, PGAP6, SUN1, CENPB, RALGDS, IFIT2, PLEKHH1, NF2, VANGL1, DNAJB4, GCHFR, SKI, RAB11B, MAPK1IP1L, ZNF618, BRD1, SUMO2, CDC42EP4, ZC3HAV1,
CYP26B1, WDR37, PLS3, TBKBP1, EPB41L1, PRR14L, CPEB4, CDC50A, AP3D1, EHD1, TRIM5, PPP1R12C, THEM6, RNF122, AC132217.2, CSF1, DGKD, RPS6KA2, LRRN1, AL139300.1, SLC7A1, AGPAT3, NPLOC4, BBX, GOLM2,
CHD2, PLTP, ONECUT3, HIPK2, TOLLIP, SGPL1, COLGALT1, RAB15, TNRC6C, ZFYVE16, PCGF3, LEPROTL1, ZBTB4, TMEM250, KIF18B, TRAPPC14, INSR, NUTF2, NIBAN2, WNK1, FEM1A, ABHD2, RPL32, LASP1, UBE2G2,
APOLD1, TNRC6A, HIP1, ATXN1, U2AF2, HPS4, DVL3, CRAMP1, JUN, CD81, USP22, SH3BP5L, POLDIP3, NPR3, PGAM1, SLC20A2, MAPK1, VPS18, SRSF4, STMN3, ORAI3, GPI, SH3GL1, TECPR1, MTTP,
CTIF, MIGA1, SERINC3, PPP2R1A, ZNF786, P3H3, PIM1, IBA57, AKIRIN1, COQ7, NEIL2, SH3PXD2A
